Gene set: COVID 19 adverse outcome pathway
Species: Homo sapiens
Database: Harmonizome dataset WikiPathways Pathways 2024
Link: https://www.wikipathways.org/pathways/WP4891.html
Set type: pathway
Association: protein-pathway associations from curated pathways
Measurement: association by literature curation

Genes (15):
- IL10 (interleukin 10)
- IL6 (interleukin 6)
- IL1B (interleukin 1 beta)
- CSF3 (colony stimulating factor 3)
- TMPRSS2 (transmembrane serine protease 2)
- IL7 (interleukin 7)
- IL2 (interleukin 2)
- AGT (angiotensinogen)
- ACE2 (angiotensin converting enzyme 2)
- CCL2 (C-C motif chemokine ligand 2)
- CXCL8 (C-X-C motif chemokine ligand 8)
- TNF (tumor necrosis factor)
- CCL3 (C-C motif chemokine ligand 3)
- IL2RA (interleukin 2 receptor subunit alpha)
- CXCL10 (C-X-C motif chemokine ligand 10)
